Organism: Rattus norvegicus
Source: Alliance of Genome Resources disease annotations
Evidence codes: IEA electronic annotation

Associated genes (6):
- Reep1 (receptor accessory protein 1): implicated via orthology, IEA based on REEP1 (Hsa), Reep1 (Mmu), ReepA (Dme)
- Reep2 (receptor accessory protein 2): implicated via orthology, IEA based on ReepA (Dme)
- Reep3 (receptor accessory protein 3): implicated via orthology, IEA based on ReepA (Dme)
- Reep4 (receptor accessory protein 4): implicated via orthology, IEA based on ReepA (Dme), YOP1 (Sce)
- Reep5 (receptor accessory protein 5): implicated via orthology, IEA based on YOP1 (Sce)
- Reep6 (receptor accessory protein 6): implicated via orthology, IEA based on YOP1 (Sce)

Disease: hereditary spastic paraplegia 31
A hereditary spastic paraplegia that has material basis in mutation in the REEP1 gene on chromosome 2p11.
Identifier: DOID:0110782
Synonyms: autosomal dominant spastic paraplegia 31; autosomal dominant spastic paraplegia type 31; SPG31
Parent terms: is a autosomal dominant disease; is a hereditary spastic paraplegia
